GO term: membranous septum morphogenesis
Species: Gallus gallus
Database: Gene Ontology annotations
Description: The process in which the membranous septum is generated and organized. The membranous septum is the upper part of ventricular septum.
Identifier: GO:0003149
Parent terms: is a anatomical structure morphogenesis; part of ventricular septum morphogenesis
Aspect: biological process
Evidence codes: IEA electronic annotation

Genes annotated directly: involved in, IEA (4):
BMP4, ID2, NOG, TGFB2
